Organism: Homo sapiens
Source: ENCORI (starBase), predicted sites supported by Argonaute CLIP-seq

Targets (1240):
AAK1, ABCF3, ABHD17C, ABHD3, ABLIM1, AC004687.2, AC007192.1, AC010616.1, AC015813.2, AC019117.1, AC087721.2, AC091167.2, AC099850.2, AC137834.1, ACADM, ACADVL, ACBD5, ACP1, ACSL3, ACTB, ACVR1, ADAM9, ADAMTS1, ADCY1, ADGRF5,
ADGRG6, ADGRL4, ADH5, ADIPOR1, AEBP2, AFAP1, AFF1, AFF4, AGPAT3, AGPAT5, AGPS, AHCYL1, AHR, AHRR, AKIRIN1, AKT1, AKT1S1, AL135905.2, ALPP, AMER2, AMIGO3, AMOTL2, ANKIB1, ANKRD10, ANKRD50,
ANKS1A, ANLN, ANXA3, AP001931.2, AP1G1, APAF1, APC, APCDD1, API5, APPBP2, ARHGAP17, ARHGAP21, ARHGAP29, ARHGAP5, ARHGEF12, ARID4A, ARID4B, ARID5B, ARIH2, ARL5A, ARL5B, ARL6IP1, ARL8B, ARPC2, ARPC5,
ARPP21, ARSB, ASAP2, ASCC3, ASPM, ATG12, ATG16L2, ATP11C, ATP1A3, ATP1B2, ATP2B1, ATP2B4, ATP5F1C, ATP6AP2, ATP6V1B2, ATXN1, AVL9, AZIN1, B2M, B3GALNT2, B3GALT6, B4GALT1, B4GALT5, BABAM2, BACH1,
BACH2, BAIAP2L1, BANF1, BCAM, BCAS2, BCAT1, BCL10, BCL2L11, BCL7A, BCLAF1, BCLAF3, BCOR, BCORL1, BECN1, BEND3, BET1, BIRC6, BLOC1S5-TXNDC5, BMP2K, BMPR2, BNIP2, BNIP3, BNIP3L, BOD1, BOD1L1,
BRD1, BRD3, BRIP1, BRMS1L, BROX, BRPF3, BTAF1, BTBD3, BTF3L4, C11orf58, C11orf68, C1orf198, C1RL, CA12, CABP7, CALCRL, CALM1, CAMK2D, CAMTA1, CAP1, CAP2, CARD8, CASP2, CASP3, CASS4,
CAV2, CBX1, CBX3, CBX5, CCDC117, CCDC121, CCDC186, CCDC6, CCDC88A, CCDC93, CCL22, CCND2, CCNI, CCSER1, CD302, CD40, CD44, CD58, CD59, CD80, CD81, CD9, CD93, CDC25A, CDC42SE1,
CDC42SE2, CDC73, CDCA8, CDCP1, CDH1, CDIPT, CDK6, CDKN3, CDV3, CEBPG, CELF1, CENPV, CEP20, CEP41, CEP43, CEP97, CEPT1, CERK, CETN2, CFAP97, CFL1, CFL2, CHERP, CHMP2B, CHP1,
CIAO1, CIAO2A, CILK1, CITED2, CKAP5, CLDN1, CLDN4, CLDND1, CLIC4, CLIP4, CLPX, CLTC, CMTM6, CMTR1, CNBP, CNDP2, CNOT6, CNOT6L, COBLL1, COG3, COG5, COL1A1, COL4A5, COL5A2, COL8A1,
COPS8, CPEB4, CPNE2, CPS1, CPSF6, CRAMP1, CREBZF, CRIPT, CSDE1, CSNK1G3, CSNK2A1, CSTF1, CTDSP2, CTDSPL2, CTNNA1, CTNND1, CTSB, CTTN, CUL4B, CUL5, CYB5B, CYB5R4, CYCS, CYFIP2, CYP20A1,
CYP7B1, CYREN, DAD1, DAG1, DAPP1, DCAF12, DCAF16, DCAF8, DCBLD2, DCUN1D4, DDI2, DDOST, DDX17, DDX18, DDX3X, DDX3Y, DDX46, DDX55, DDX6, DENND5A, DEPP1, DERL1, DHX15, DHX57, DIAPH3,
DICER1, DIMT1, DIPK2A, DIS3L2, DLG3, DLST, DLX5, DMD, DNAAF9, DNAJB6, DNAJC30, DNM1L, DPAGT1, DPH3, DPY19L1, DPY19L4, DR1, DRAM1, DST, DUSP1, DUSP3, DUSP4, DUSP6, DYNC1LI2, DYRK2,
ECI1, EDEM1, EDNRB, EEA1, EID1, EID2, EIF1, EIF1AX, EIF2AK1, EIF2AK2, EIF2S2, EIF3J, EIF4ENIF1, EIF4G3, ELAPOR1, ELF1, ELK1, ELK4, ELOA, ELOVL1, EMB, EN2, ENAH, ENDOD1, ENPP5,
ENSA, ENTPD1, EOGT, EP300, EPB41L3, EPB41L5, EPC2, EPHA2, EPHA4, EPHA7, EPS15, ESRP2, ETF1, ETNK1, ETS1, EXOSC3, EZH1, F2R, F2RL1, FADS2, FAM120A, FAM135A, FAM168B, FAM171B, FAM222B,
FASTKD3, FAT1, FBXL5, FBXO11, FBXO22, FBXO28, FBXW2, FBXW5, FCHSD2, FDFT1, FEM1C, FGF13, FGG, FIGN, FLRT2, FN1, FNDC3B, FNIP1, FOSL1, FOXN2, FOXO1, FOXO3, FRS2, FUNDC1, FYTTD1,
FZD4, FZD6, FZD7, G3BP2, GABRG2, GADD45A, GALNT10, GALNT13, GALNT2, GAS1, GCC2, GCLM, GDA, GDI2, GET1, GGNBP2, GIMAP8, GLIPR2, GLO1, GLUL, GMFB, GMPPB, GNA13, GNAI1, GNAI3,
GNB1, GNG12, GNL3, GNL3L, GNS, GOLGA8A, GOLGB1, GOLM1, GOPC, GPR107, GPR158, GPR176, GPR180, GPRC5A, GPX1, GPX8, GRHPR, GRIA3, GRIN2D, GRPEL2, GSR, GXYLT1, H3C8, HACD2, HAPSTR1,
HAUS6, HBEGF, HCFC1, HDDC2, HEBP1, HELZ, HEXB, HIC2, HIGD1A, HIPK1, HIPK3, HLA-B, HLA-DQA1, HMGA1, HMGA2, HMGCR, HMGN3, HMGN4, HNF4A, HNRNPA1, HNRNPA3, HNRNPC, HNRNPD, HNRNPDL, HNRNPU,
HNRNPUL1, HOXA13, HOXB3, HS2ST1, HS3ST3B1, HSDL1, HSP90AA1, HSPA4, HSPD1, HYCC1, ID3, IFI16, IFITM3, IFT70A, IGF1R, IGF2R, IGFBP5, IL6ST, ILF3, INO80D, IP6K1, IP6K2, IPO5, IPO9, IPPK,
IRF2BP2, IRX3, ISL1, IST1, ITGA2, ITGA5, ITGB8, ITM2A, ITPRID2, ITPRIP, ITPRIPL2, ITSN2, JPT1, KANSL3, KAT7, KAZN, KCNQ5, KCTD10, KDM3A, KIAA1958, KLF10, KLF11, KLF12, KLF7, KLF9,
KLHL11, KLHL18, KLHL26, KLHL36, KLHL42, KLHL9, KMT2A, KMT2C, KMT2D, KMT2E, KMT5A, KMT5B, KPNA1, KPNA6, KPNB1, KRT10, LAMC1, LAMP2, LAPTM4B, LBR, LCOR, LDB3, LDLRAD4, LEPROT, LEPROTL1,
LGR4, LIN7C, LMAN1, LMO3, LNPK, LOX, LPP, LRCH1, LRIF1, LRP12, LRP6, LRRC58, LRRC59, LRRC61, LRRC8D, LRRTM2, LY75, LYRM7, MACF1, MACO1, MAEA, MAMDC2, MAML3, MAN1A1, MAN1A2,
MANEA, MAP1LC3B, MAP2, MAP2K4, MAP3K1, MAP3K20, MAP3K8, MAPRE2, MARCKS, MARCKSL1, MARS2, MATCAP2, MAX, MBNL1, MBNL2, MCL1, MDM4, MECOM, MED1, MED13, MED13L, MED23, MED26, MEGF10, METTL21A,
METTL9, MEX3C, MFN1, MIA3, MID1, MIER1, MIER3, MKRN2, MLF2, MLLT11, MMD, MMGT1, MMRN2, MOB4, MORF4L2, MPV17, MRPL42, MRPL49, MRPS27, MS4A1, MTAP, MTF1, MTHFD2, MTMR1, MTMR2,
MTMR6, MTOR, MTPN, MTR, MTX3, MUL1, MXD1, MXRA7, MYADM, MYEF2, MYL6, MYLK, MYNN, MYO10, NAB1, NABP1, NACA, NCAM2, NCOA2, NCSTN, NDFIP2, NDRG2, NDUFA2, NECAP2, NEDD9,
NEK6, NELFA, NEMP1, NETO2, NEXMIF, NEXN, NF1, NFATC2IP, NFE2L1, NFIA, NFIB, NFYA, NFYB, NGDN, NGRN, NHLRC2, NHLRC3, NID1, NIN, NKRF, NKTR, NLK, NLN, NME4, NNT,
NOL12, NOL4L, NOTCH2, NR2F2, NR3C1, NRAS, NRP1, NSD2, NSMCE1, NT5C2, NT5DC3, NT5E, NUFIP2, NUP210, NUP43, NUP50, NUP58, NUS1, NUSAP1, OAS2, OPA3, OPN3, ORC4, ORMDL3, OSBP,
OSBPL2, OSBPL3, OSBPL9, OSGIN2, OST4, OTUD1, OTUD4, OTUD6B, OTUD7B, OXSR1, P4HB, PACSIN2, PADI2, PAF1, PAFAH1B1, PAFAH1B2, PAN3, PANK3, PANX2, PAPOLA, PAPOLG, PAQR4, PARD6G, PARM1, PBX3,
PCBD1, PCBP1, PCDH10, PCDH9, PCGF5, PCNA, PCSK5, PDCD6-AHRR, PDCD7, PDCL, PDE12, PDE4D, PDE8A, PDHA1, PDHX, PDK4, PDLIM5, PDP1, PDPK1, PDS5A, PEAK1, PEG10, PGAP1, PGAP2, PGGT1B,
PHACTR4, PHAF1, PHF14, PHF3, PHF8, PHYHIPL, PIGM, PIGY, PIH1D1, PIK3R1, PIK3R2, PIK3R3, PIM2, PIP4K2B, PKM, PLAC8, PLCG2, PLEKHA3, PLEKHG1, PLEKHH1, PLPP3, PLPPR2, PLS3, PLSCR3, PLXNA2,
PLXNB2, PLXND1, PNISR, PNMA1, PNPO, PNRC2, POLA2, POM121, POM121C, POPDC1, POU2F1, POU2F2, PPARA, PPFIA1, PPFIBP1, PPIL2, PPIL4, PPM1A, PPM1B, PPME1, PPP1R15B, PPP1R2, PPP1R3B, PPP2R3A, PPP2R5E,
PPP4R1, PPP4R2, PPP6C, PPTC7, PRDM2, PRDX6, PREPL, PRKAA1, PRKAA2, PRKACB, PRKCB, PRKCZ, PRKD3, PRMT5, PROX1, PRP4K, PRPF8, PRPSAP1, PRRC2C, PRTG, PSD3, PSMC6, PSME3, PSME4, PSPH,
PTBP1, PTBP2, PTEN, PTGFRN, PTK7, PTP4A1, PTPN11, PTPN9, PTPRC, PWWP2A, PYCR2, PYURF, QARS1, QKI, R3HDM2, RAB11FIP5, RAB3B, RAB6A, RABEP1, RABGGTB, RAC1, RACGAP1, RAD18, RAD21, RAD23A,
RAI1, RAI14, RALA, RANBP6, RANBP9, RAP2A, RAPGEFL1, RAPH1, RARA, RASGRF1, RASGRP1, RB1, RBFOX2, RBM12B, RBM14-RBM4, RBM38, RBM39, RBM4, RBM47, RBMX, RBMXL1, RBSN, RCC1, RCOR1, REL,
RELL1, REPS2, REST, RHOQ, RICTOR, RIF1, RIMOC1, RIOX1, RNF123, RNF169, RNF19A, RNF217, RNF38, RNF4, RNF44, RNPEP, ROBO1, RORA, RP2, RPA1, RPE, RPLP0, RPRD1A, RPS6KA3, RRAS2,
RRBP1, RRM2, RTF1, RTN3, RTTN, RUFY1, RUFY3, RUNX1, RUNX3, RYR2, S1PR1, S1PR2, SACM1L, SALL1, SAMHD1, SAMTOR, SAR1B, SASH3, SBNO1, SCAF11, SCAMP1, SCAMP4, SCARB2, SCD, SCML1,
SCN3A, SCOC, SCYL2, SDC4, SDCBP, SDHD, SEC23A, SEC24C, SEC24D, SECISBP2L, SEMA6A, SENP1, SENP7, SENP8, SEPHS2, SEPTIN11, SEPTIN3, SERBP1, SERPINB2, SERTAD2, SESN3, SETD7, SFRP1, SGK1, SGPL1,
SH2B3, SH3BGRL2, SH3GL1, SH3GL3, SIK1, SIN3A, SIRPA, SLAIN2, SLC12A6, SLC1A2, SLC1A3, SLC20A1, SLC25A24, SLC25A25, SLC25A39, SLC25A46, SLC26A2, SLC29A3, SLC2A1, SLC2A3, SLC30A6, SLC33A1, SLC35B4, SLC35D1, SLC35F1,
SLC38A1, SLC38A2, SLC39A10, SLC39A13, SLC44A1, SLC45A4, SLC4A4, SLC4A7, SLC5A3, SLC6A15, SLC71A2, SLC7A11, SLC7A5, SLFN5, SLK, SLTM, SMAD3, SMAD5, SMARCA2, SMARCAD1, SMARCC1, SMC3, SMC4, SMC6, SMG1,
SMG8, SMPD3, SMU1, SMURF2, SNRNP48, SNX5, SOAT1, SOCS4, SOD2, SON, SORT1, SOX11, SOX2, SOX5, SOX7, SP2, SP4, SPATA2, SPATS2, SPCS3, SPDL1, SPECC1L, SPEN, SPRY4, SPTBN1,
SRD5A1, SREBF1, SREBF2, SREK1IP1, SRRM1, SRRM2, SRSF1, SSR3, ST6GAL1, ST6GALNAC3, STAG1, STAG2, STAM2, STAT1, STAU1, STC1, STEAP3, STIM1, STK17B, STK35, STK4, STK40, STMN2, STX12, STX6,
STXBP1, STXBP4, SUB1, SUDS3, SUPT4H1, SUPT7L, SUSD1, SUV39H2, SYNC, SYNCRIP, SYNE1, SYNJ2, SYNJ2BP, SYNPO, SYT1, SYT14, SYT5, SYTL4, TACC1, TAF12, TAOK1, TAX1BP1, TBC1D5, TBC1D9, TBL1XR1,
TBX3, TCEA1, TCF4, TCF7L2, TEAD1, TENT5A, TES, TET2, TET3, TEX261, TFAM, TFAP2A, TFDP1, TGFBR1, TGOLN2, THSD4, THUMPD1, TIMCC, TIMM17A, TIPRL, TM2D2, TM4SF1, TM9SF3, TM9SF4, TMBIM6,
TMCC1, TMED2, TMED5, TMED7, TMEM135, TMEM143, TMEM144, TMEM161B, TMEM167A, TMEM181, TMEM209, TMEM214, TMEM243, TMEM245, TMEM256-PLSCR3, TMEM267, TMEM50B, TMEM64, TMEM9B, TMPO, TMTC3, TNFRSF21, TNIK, TNPO1, TNRC18,
TNRC6A, TNRC6B, TOMM20, TOMM22, TOMM40L, TOP1, TP53, TP53INP1, TP53INP2, TPBG, TPGS2, TPM4, TPP1, TRAM2, TRAPPC6B, TRIB1, TRIM33, TRIM8, TSC22D1, TSHZ1, TSLIG3B, TSPAN14, TSPAN6, TSPYL1, TSPYL4,
TTC14, TTYH3, TUBGCP6, TWSG1, TXNDC5, TXNRD1, UBA6, UBAP2L, UBB, UBE2G1, UBE2H, UBE4A, UBN1, UBN2, UBR5, UBXN2B, UBXN4, UBXN7, UFL1, UGP2, UPF1, USP2, USP22, USP33, USP36,
USP54, USP6NL, UTP23, VAMP3, VAT1, VCL, VEGFA, VEZF1, VGLL3, VGLL4, VIM, VMP1, VPS26B, VPS50, VTA1, WASF1, WDR3, WDR36, WIPF2, WNK1, WTAP, WWC2, WWTR1, XIAP, XPR1,
XRCC5, YAF2, YAP1, YES1, YIPF4, YPEL2, YTHDC1, YTHDC2, YTHDF3, YWHAB, YWHAH, YWHAQ, ZBTB26, ZBTB34, ZBTB38, ZBTB4, ZBTB5, ZBTB7A, ZC3H12C, ZC3H14, ZCCHC14, ZDHHC17, ZDHHC23, ZFHX3, ZFHX4,
ZFP36L1, ZFP36L2, ZHX1, ZIC5, ZKSCAN1, ZMAT3, ZMYM2, ZMYM3, ZNF106, ZNF107, ZNF12, ZNF138, ZNF148, ZNF207, ZNF25, ZNF264, ZNF266, ZNF280C, ZNF281, ZNF318, ZNF322, ZNF346, ZNF451, ZNF460, ZNF518B,
ZNF532, ZNF587, ZNF592, ZNF597, ZNF607, ZNF618, ZNF695, ZNF708, ZNF766, ZNF792, ZNF800, ZNF84, ZNRF2, ZNRF3, ZSWIM6

microRNA: hsa-miR-382-5p
